GO term: actin filament fragmentation
Species: Dictyostelium discoideum
Database: Gene Ontology annotations
Description: The severing of actin filaments into numerous short fragments, usually mediated by actin severing proteins.
Identifier: GO:0030043
Parent terms: is a actin filament depolymerization
Aspect: biological process
Evidence codes: IDA direct assay

Genes annotated directly (1):
- sevA (hypothetical protein): involved in, IDA PMID:6897549
